Organism: Sus scrofa
Source: Gene Ontology annotations
Aspect: biological process
Evidence codes: IEA electronic annotation

Genes annotated directly (3):
- AHR (aryl hydrocarbon receptor): involved in, IEA
- ADCY7 (adenylate cyclase 7): involved in, IEA
- RIPK3 (receptor interacting serine/threonine kinase 3): involved in, IEA

Further genes annotated to more specific terms (112):
A0A286ZLI7, A0A287A642, A0A287B6K9, A0A287BA94, A0A287BLF6, AGER, AKIRIN2, ALOX15, ANXA1, ASCL2, AZGP1, BRD2, C4BPB, CCR2, CD1.1, CD1B, CD1D, CD1E, CD226, CD274, CD4, CD46, CD69, CD81, CLCF1,
DENND1B, EP300, F1S342, FADD, FBXO38, FOXJ1, FOXP3, HAVCR2, HFE, HMCES, HMGB1, HSPD1, IFNB1, IL12A, IL12B, IL18, IL18R1, IL1B, IL1R1, IL2, IL23A, IL23R, IL27, IL27RA, IL33R,
IL4, IL4I1, IL6ST, JAK3, K7GLM8, K7GLN3, KLHL22, KLRD1, KMT5C, LAG3, LOC100521998, LOC100736569, LOC106508817, LOXL3, MAD2L2, MALT1, MAPK3, MEF2C, MSH2, NECTIN2, NFKBIZ, PARP3, PAXIP1, PDCD1, PMS2,
PRKAA1, PRKCQ, PTPRC, RC3H1, RC3H2, RIF1, RSAD2, SASH3, SECTM1, SHLD1, SHLD2, SHLD3, SKAP1, SLAMF1, SLC15A4, SLC22A13, SMAD7, STAT5A, SUPT6H, TBX21, TFRC, TGFB1, TNFAIP3, TNFRSF1B, TNFSF13,
TP53BP1, TRAF2, TRAF6, TREM2, TRPM4, UFL1, ULBP1, USP5, WAS, XCL1, ZBTB1, ZP3

GO term: regulation of adaptive immune response
Any process that modulates the frequency, rate, or extent of an adaptive immune response.
Identifier: GO:0002819
Parent terms: is a regulation of immune response
Regulates: regulates adaptive immune response
Child terms with annotated genes: negative regulation of adaptive immune response (37); positive regulation of adaptive immune response (67); regulation of adaptive immune response based on somatic recombination of immune receptors built from immunoglobulin superfamily domains (108); regulation of adaptive immune memory response (1)
